# 6-Iodonordihydrocapsaicin

Organism: Homo sapiens
Source: DSigDB
Evidence: ChEMBL activity

Targets (4):
- TP53 (tumor protein p53): Potency 31622.8 nM
- CYP3A4 (cytochrome P450 family 3 subfamily A member 4): AC50 3162.28 nM; Potency 3162.3 nM
- CYP1A2 (cytochrome P450 family 1 subfamily A member 2): AC50 12589.2 nM
- CYP2D6 (cytochrome P450 family 2 subfamily D member 6 (gene/pseudogene)): Potency 7943.3 nM; AC50 7943.28 nM
